LINC02200
Homo sapiens, Enrichr library lncHUB lncRNA Co-Expression

Set type: genes whose expression correlates most with the named gene across public RNA-seq samples
Resource: https://amp.pharm.mssm.edu/lnchub/

Genes (100):
- ABCB4 (ATP binding cassette subfamily B member 4)
- ACAT2 (acetyl-CoA acetyltransferase 2)
- ACYP2 (acylphosphatase 2)
- AK6 (adenylate kinase 6)
- AMHR2 (anti-Mullerian hormone receptor type 2)
- ANG (angiogenin)
- AS3MT (arsenite methyltransferase)
- ASH2L (ASH2 like, histone lysine methyltransferase complex subunit)
- BORCS7-ASMT (BORCS7-ASMT readthrough (NMD candidate))
- CIMIP2B (ciliary microtubule inner protein 2B)
- CLRN1 (clarin 1)
- COQ10A (coenzyme Q10A)
- CYB5B (cytochrome b5 type B)
- CYP11A1 (cytochrome P450 family 11 subfamily A member 1)
- CYP17A1 (cytochrome P450 family 17 subfamily A member 1)
- CYP21A2 (cytochrome P450 family 21 subfamily A member 2)
- CYP51A1 (cytochrome P450 family 51 subfamily A member 1)
- CYP7A1 (cytochrome P450 family 7 subfamily A member 1)
- CYP8B1 (cytochrome P450 family 8 subfamily B member 1)
- DAO (D-amino acid oxidase)
- DDO (D-aspartate oxidase)
- DHCR7 (7-dehydrocholesterol reductase)
- EBP (EBP cholestenol delta-isomerase)
- ECI2 (enoyl-CoA delta isomerase 2)
- EML6 (EMAP like 6)
- EPHX1 (epoxide hydrolase 1)
- ERG28 (ergosterol biosynthesis 28 homolog)
- FATE1 (fetal and adult testis expressed 1)
- FDPS (farnesyl diphosphate synthase)
- FDX1 (ferredoxin 1)
- FDXR (ferredoxin reductase)
- FLYWCH2 (FLYWCH family member 2)
- FNDC5 (fibronectin type III domain containing 5)
- GCK (glucokinase)
- GPR88 (G protein-coupled receptor 88)
- GRAMD1B (GRAM domain containing 1B)
- GRPEL1 (GrpE like 1, mitochondrial)
- GSTA1 (glutathione S-transferase alpha 1)
- GSTA3 (glutathione S-transferase alpha 3)
- GSTA5 (glutathione S-transferase alpha 5)
- HCRTR2 (hypocretin receptor 2)
- HMGCR (3-hydroxy-3-methylglutaryl-CoA reductase)
- HMGCS1 (3-hydroxy-3-methylglutaryl-CoA synthase 1)
- HORMAD2 (HORMA domain containing 2)
- HSPA9 (heat shock protein family A (Hsp70) member 9)
- IDI1 (isopentenyl-diphosphate delta isomerase 1)
- INHA (inhibin subunit alpha)
- LDLR (low density lipoprotein receptor)
- LONP1 (lon peptidase 1, mitochondrial)
- LRRD1 (leucine rich repeats and death domain containing 1)
- LSS (lanosterol synthase)
- MAMSTR (MEF2 activating motif and SAP domain containing transcriptional regulator)
- MAP3K15 (mitogen-activated protein kinase kinase kinase 15)
- MC2R (melanocortin 2 receptor)
- MGARP (mitochondria localized glutamic acid rich protein)
- MMAB (metabolism of cobalamin associated B)
- MOCS2 (molybdenum cofactor synthesis 2)
- MSMO1 (methylsterol monooxygenase 1)
- MVD (mevalonate diphosphate decarboxylase)
- MVK (mevalonate kinase)
- MYBPC3 (myosin binding protein C3)
- NDUFAF1 (NADH:ubiquinone oxidoreductase complex assembly factor 1)
- NPTX2 (neuronal pentraxin 2)
- NR5A1 (nuclear receptor subfamily 5 group A member 1)
- NSDHL (NAD(P) dependent 3-beta-hydroxysteroid dehydrogenase NSDHL)
- PEBP1 (phosphatidylethanolamine binding protein 1)
- PEG3 (paternally expressed 3)
- PGRMC1 (progesterone receptor membrane component 1)
- PLBD2 (phospholipase B domain containing 2)
- POR (cytochrome p450 oxidoreductase)
- PPIF (peptidylprolyl isomerase F)
- PRKACA (protein kinase cAMP-activated catalytic subunit alpha)
- REEP6 (receptor accessory protein 6)
- RGN (regucalcin)
- RNASE11 (ribonuclease A family member 11 (inactive))
- RTP3 (receptor transporter protein 3)
- RUNDC3B (RUN domain containing 3B)
- SAR1B (secretion associated Ras related GTPase 1B)
- SCARB1 (scavenger receptor class B member 1)
- SERPINA5 (serpin family A member 5)
- SFXN1 (sideroflexin 1)
- SIGLEC11 (sialic acid binding Ig like lectin 11)
- SIRT4 (sirtuin 4)
- SLC10A1 (solute carrier family 10 member 1)
- SLC22A7 (solute carrier family 22 member 7)
- SLC51A (solute carrier family 51 member A)
- SLC8B1 (solute carrier family 8 member B1)
- SMIM10L2A (small integral membrane protein 10 like 2A)
- SMIM10L2B (small integral membrane protein 10 like 2B)
- SPMIP5 (sperm microtubule inner protein 5)
- STAR (steroidogenic acute regulatory protein)
- STARD4 (StAR related lipid transfer domain containing 4)
- SULT2A1 (sulfotransferase family 2A member 1)
- TAFA4 (TAFA chemokine like family member 4)
- TEX56P (testis expressed 56, pseudogene)
- TM7SF2 (transmembrane 7 superfamily member 2)
- TMEM266 (transmembrane protein 266)
- USP30 (ubiquitin specific peptidase 30)
- ZDHHC19 (zDHHC palmitoyltransferase 19)
- ZNF275 (zinc finger protein 275)
